GO term: TRAM-dependent toll-like receptor 4 signaling pathway
Species: Canis lupus familiaris
Database: Gene Ontology annotations
Description: The series of molecular signals initiated by a ligand binding to a toll-like receptor 4 where the TRAM adaptor mediates transduction of the signal. Toll-like 4 receptors are pattern recognition receptors that bind bacterial lipopolysaccharide (LPS) to initiate an innate immune response.
Identifier: GO:0035669
Synonyms: TRAM-dependent TLR4 signaling pathway; TRAM-dependent toll-like receptor 4 signalling pathway
Parent terms: is a toll-like receptor 4 signaling pathway; is a TRAM-dependent toll-like receptor signaling pathway
Aspect: biological process
Evidence codes: IEA electronic annotation

Genes annotated directly (2):
- PRKCE (protein kinase C epsilon): involved in, IEA
- RAB11FIP2 (RAB11 family interacting protein 2): involved in, IEA
